Gene list: regulation of nitric oxide biosynthetic process
Species: Homo sapiens
Database: Harmonizome dataset GO Biological Process Annotations 2015
Description: Any process that modulates the frequency, rate or extent of the chemical reactions and pathways resulting in the formation of nitric oxide. (Gene Ontology, GO_0045428)
Link: http://amigo.geneontology.org/amigo/term/GO:0045428
Set type: biological process

Genes (46):
ACP5, AGT, AGTR2, AGXT2, AIF1, AKT1, ASS1, ATP2B4, CAV1, CD34, CLU, DDAH1, DDAH2, EDN1, EGFR, GLA, HBB, HSP90AA1, HSP90AB1, ICAM1, IFNG, IL10, IL1B, IL4, IL6,
INS, INSR, ITGB2, JAK2, KLF4, MAPK9, NOS1AP, P2RX4, PKD2, PTGIS, PTGS2, PTK2B, PTX3, SOD2, TICAM1, TLR2, TLR4, TLR5, TNF, TSPO, ZC3H12A
